Transcription factor: SMAD4 (SMAD family member 4)
Species: Homo sapiens
Database: UniBind robust binding sites
Method: ChIP-seq peaks with a well-placed motif match, within 1000 bases of a transcription start site; from most of the collection's experiments

Genes with a site, most supported first (1283):
CCNL2, MRPL20-AS1, SMIM1, ACOT7, AL031848.2, PLEKHG5, PHF13, KLHL21, RNU6-304P, MIR34AHG, PDPN, LUZP1, ENSG00000289014, HNRNPR, GRHL3, ENSG00000232298, LDLRAP1, SLC9A1, WDTC1, ENSG00000224311, SNHG12, SNORA16A, EPB41, TMEM200B, SRSF4,
CSMD2, C1orf94, AGO3, AL139286.2, MRPS15, HEYL, MFSD2A, ENSG00000287587, GUCA2A, HYI, HYI-AS1, KLF17, UROD, HECTD3, TOE1, MUTYH, FOXD2, ZFYVE9, GLIS1, L1TD1, CACHD1, SLC35D1, PIGK, ENSG00000289212, AC092807.3,
CCN1, ENSG00000235308, DIPK1A, ENSG00000289544, DR1, ENSG00000223745, FNBP1L, GCLM, TLCD4, TLCD4-RWDD3, PTBP2, NTNG1, SORT1, KCNA3, SLC16A1, ENSG00000226419, MAGI3, PHTF1, HIPK1, HIPK1-AS1, ATP1A1-AS1, RNU1-75P, ARNT, GABPB2, CDC42SE1,
GATAD2B, LOC101928059, DENND4B, ENSG00000289935, PYGO2, ENSG00000271380, RUSC1, RAB25, LMNA, MIR9-1HG, ENSG00000279430, TAGLN2, VANGL2, ENSG00000289106, UAP1, ENSG00000259788, NUF2, RGS5, LOC127814295, PBX1-AS1, RXRG, DNM3, LINC02803, LHX4, ENSG00000228918,
LINC01686, GS1-204I12.4, PTGS2, ENSG00000273129, RO60, UCHL5, GPR37L1, KDM5B, ENSG00000228288, AC098934.4, ELK4, RASSF5, AL606753.2, PPP2R5A, LINC02608, RRP15, DEGS1, LEFTY1, LEFTY2, C1orf35, OBSCN-AS1, LINC02815, TRIM67-AS1, SLC35F3, IRF2BP2,
DESI2, COX20, BX323046.2, PGBD2, WDR37, IDI1, AL513303.1, ENSG00000230121, GATA3-AS1, AL390294.1, SUV39H2, ENSG00000272853, MEIG1, FAM171A1, TRDMT1, PTF1A, GAD2, BAMBI, AL359546.1, CCNY, ENSG00000271335, MSMB, PCDH15, ARID5B, JMJD1C,
JMJD1C-AS1, SIRT1, COL13A1, NODAL, DDIT4, DDIT4-AS1, VDAC2, AL512662.2, TSPAN14, NRG3, AL844892.2, IFIT3, PCGF5, HECTD2, CPEB3, MARCHF5, SLC35G1, PAWRP1, MARVELD1, FGF8, LDB1, TRIM8, ENSG00000272933, ENSG00000166272, CNNM2,
LOC107984265, RPS15AP29, SLK, ENSG00000289744, LOC102724351, MXI1, ABLIM1, LOC101927692, AL513324.1, EIF3A, ENSG00000289126, PLEKHA1, DMBT1L1, CHST15, LRRC27, STK32C, VENTX, TUBGCP2, ASCL2, TAF10, AC011092.3, USP47, PDHX, APIP, TSPAN18,
LARGE2, KBTBD4, NDUFS3, MTCH2, DTX4, MRPL16, FADS2, RCOR2, NAA40, ESRRA, PRDX5, ENSG00000289883, RCE1, KDM2A, POLD4, AP003419.2, KMT5B, LRRC51, ENSG00000256007, FAM168A, LIPT2, LIPT2-AS1, SPCS2, XRRA1, MAP6,
DGAT2, DGAT2-DT, AP003119.1, TSKU, TSKU-AS1, PAK1, AP003680.1, RSF1, AAMDC, PICALM, FZD4, FZD4-DT, AMOTL1, ENSG00000270578, ARHGAP42, ARHGAP42-AS1, LAYN, SIK2, ANKK1, BUD13, BUD13-DT, LNC-RHL1, SIDT2, BACE1, AP004609.1,
NFRKB, SNX19, RAD52, ENSG00000256902, FKBP4, ENSG00000256030, ITFG2-AS1, ENSG00000111671, RPL13P5, RBP5, Metazoa_SRP, RIMKLB, LINC01559, KRAS, AC022509.3, CAPRIN2, LINC00941, AC010198.1, FGD4, ARID2, ENSG00000289229, ZNF641, AC090115.1, LIMA1, NR4A1,
TNS2, AC079310.1, MIRLET7I, LINC01465, MIRLET7IHG, AC048341.2, SRGAP1, LEMD3, AC026124.2, LINC02454, DYRK2, KCNMB4, LGR5, CAPS2, PAWR, LIN7A, ACSS3, ENSG00000242850, DUSP6, AC010201.3, Y_RNA, SOCS2, TMCC3, METAP2, AC016152.1,
LINC00485, C12orf42, FAM222A, RNA5SP373, RPL7AP60, TBX3, MIR4472-2, AC125603.3, AC125603.1, ENSG00000256311, AC084018.2, CCDC92, AC068790.6, ZNF664, ENSG00000274874, RIMBP2, EP400, ENSG00000234685, ENSG00000262619, PARP4, MTMR6, LINC00543, PAN3, ENSG00000261485, B3GLCT,
ENSG00000215483, ENSG00000230710, SLC25A15, TSC22D1, TSC22D1-AS1, LRCH1, RB1, RB1-DT, RCBTB2, AL157813.1, ENSG00000289900, RCBTB1, SPRYD7, DHRS12, ENSG00000231856, COMMD6, ENSG00000289878, GPR180, AL137139.2, MYO16, ANKRD10, AL442128.2, PCID2, CUL4A, NDRG2,
ENSG00000279656, PCK2, ENSG00000151327, SFTA3, MIPOL1, ENSG00000241984, ENSG00000214900, TRIM9, GNG2, STYX, DDHD1, DDHD1-DT, KTN1, KTN1-AS1, ENSG00000258592, DACT1, ZBTB25, ZBTB1, HSPA2-AS1, ACTN1, RPL24P3, PCNX1, AC004825.2, PNMA1, EIF2B2,
JDP2, ENSG00000259319, ENSG00000289918, FLVCR2, AC007686.2, AC007686.5, AC007375.3, POMT2, GSTZ1, RPS6KA5, MEG3, SIVA1, GABRG3, EXD1, CHP1, TMEM87A, GANC, GOLM2, ENSG00000289277, DUT, DUT-AS1, DTWD1, FAM227B, CCNB2, TPM1,
USP3, ZNF609, SLC24A1, INTS14, SMAD6, SMAD3, ITGA11, CELF6, ENSG00000273025, ADPGK, ADPGK-AS1, LOXL1, STRA6, MEX3B, SEC11A, PRC1, AC091544.7, CHD2, MIR3175, ENSG00000258754, AC015722.1, SYNM, ENSG00000259475, MEF2A, UNKL,
FLYWCH1-AS1, TNFRSF12A, CLDN6, UBN1, GLYR1, MIR193BHG, USP31, IL21R, KCTD13, ENSG00000247735, ZNF48, FBRS, CTF1, AC135048.2, FUS, GPT2, SIAH1, BRD7, AC007347.1, ENSG00000245694, MMP2, GNAO1-DT, KIFC3, CFAP263, GINS3,
AC009118.2, FHOD1, NUTF2, CENPT, TERF2, ZNF821, ADAMTS18, AC025284.1, SLC38A8, ENSG00000224888, GLOD4, MRM3, MIR132, MNT, UBE2G1, PLD2, LOC124903903, CLDN7, ENSG00000262302, NEURL4, KCTD11, SENP3, MIR4521, LINC00670, TEKT3,
TTC19, ZSWIM7, AC104024.3, RAI1, LLGL1, MFAP4, USP22, LINC03146, DHRS13, BLMH, AC005562.1, ENSG00000248121, ENSG00000290395, NF1, MIR4733HG, MIR4733, C17orf75, ASIC2, NLE1, HAP1, VAT1, LOC124904138, MIR2117HG, MIR2117, HEXIM2,
ENSG00000224505, ENSG00000233483, ENSG00000267278, AC002558.2, HOXB-AS3, ENSG00000244649, LINC03057, AC091179.1, TOB1, TOB1-AS1, MIR4729, ENSG00000289926, MRC2, LOC107985020, KCNH6, MAP3K3, LIMD2, ENSG00000279369, SMURF2, ENSG00000237854, LOC124904048, ENSG00000291214, FAM20A, SLC16A5, MRPL38,
FBF1, SRP68, LOC105371899, ENSG00000280122, ENSG00000279572, ENSG00000279886, RNF213, NPLOC4, TSPAN10, CLUL1, TYMS, ENSG00000176912, AP001178.1, ENOSF1, TGIF1, ENSG00000177337, ENSG00000262001, ZBTB14, AP005202.1, RNA5SP449, AP006219.3, APCDD1, IMPA2, AP005264.1, AFG3L2,
PSMG2, SPIRE1, LDLRAD4, AP005131.2, AC011731.1, RIOK3, OSBPL1A, ZNF521, SS18, AC090206.1, RMP24, ENSG00000278986, MIR4527HG, SMAD7, ME2, TCF4, LOC105372126, PTGR3, GADD45B, AC092068.2, ZNF555, NRTN, SLC25A23, TRIP10, PDE4A,
AC018761.3, YJU2B, ENSG00000141858, GIPC1, NOTCH3, WIZ, NR2F6, PGLS, PGLS-DT, MAST3, PDE4C, ENSG00000268620, ZNF730, AC074135.1, WTIP, USF2, PPP1R14A, HNRNPL, ZFP36, PLD3, C19orf47, HNRNPUL1, TMEM91, EXOSC5, BCKDHA,
GEMIN7, CKM, KLC3, PPP1R13L, POLR1G, RTN2, SIX5, ENSG00000279161, FUT1, SAXO3, KCNA7, PRR12, MED25, KCNC3, ENSG00000267110, PPP6R1, IL11, ZNF787, ZNF274, ZSCAN22, LOC105372480, ZBTB45, SNTG2, SNTG2-AS1, SOX11,
ENSG00000224128, AC108025.1, ID2, ID2-AS1, AC093904.1, KCNF1, AC106053.1, MATN3, EFR3B, SPAST, PRKD3, PRKD3-DT, HNRNPLL, ARHGEF33, LOC375196, PKDCC, AC010883.3, LINC01833, ENSG00000274547, ENSG00000276048, PRKCE, SOCS5, ENSG00000222005, EPCAM, ENSG00000234690,
FOXN2, LOC105374593, PPP1R21, ENSG00000272663, ERLEC1, ENSG00000115239, MTIF2, BCL11A, REL, REL-DT, SPRED2, PCBP1-AS1, TGFA, MCEE, MPHOSPH10, ENSG00000289615, EXOC6B, EMX1, RTKN, WBP1, LBX2, LBX2-AS1, ENSG00000228209, GGCX, VAMP8,
CD8A, STARD7, ENSG00000204685, ACTR1B, LOC124900516, AC073987.1, GCC2, LIMS1, GCC2-AS1, SEPTIN10, SOWAHC, ACOXL, ZC3H8, ZC3H6, SLC20A1, ENSG00000237753, TMEM37, TFCP2L1, RNU4ATAC, ENSG00000265451, ENSG00000270798, AC068282.2, SAP130, SMPD4, MZT2B,
FAM168B, LYPD1, NCKAP5-AS2, RBMS1, PSMD14, PSMD14-DT, GRB14, COBLL1, AC073050.1, ENSG00000213160, SP5, LINC01124, AC007405.2, GORASP2, ENSG00000288958, AGPS, NFE2L2, AGPS-DT, AC068196.1, NCKAP1, HECW2, MOB4, HSPD1, SATB2, SATB2-AS1,
ALS2, BMPR2, AC064836.3, ENSG00000289490, NBEAL1, AC007879.2, LINC02862, MARCHF4, ARPC2, CTDSP1, FEV, DNAJB2, AC093843.1, ACSL3, WDFY1, ENSG00000286239, CAB39, ITM2C, GPR55, EFHD1, DGKD, AC013726.1, COPS8, COPS8-DT, HES6,
PER2, ENSG00000283635, COPS9, SOX12, RBCK1, ATRN, SMOX, RASSF2, SNX5, MGME1, THBD, GZF1, ID1, ENSG00000289875, TTLL9, RALY, RALY-AS1, ITCH, ENSG00000289720, GGT7, MMP24OS, EPB41L1, TGIF2, DLGAP4-AS1, RBL1,
AL136172.1, MROH8, RPN2, SNHG17, ACTR5, IFT52, Z98752.4, TP53TG5, EYA2, AL121888.2, LINC01441, PMEPA1, NKILA, GNAS, ENSG00000225806, STMN3, USP25, LINC01549, MIR155HG, TIAM1, SOD1, ENSG00000234509, HLCS, DYRK1A, AP001437.1,
AP001437.2, AP001407.1, SH3BGR, RIPK4, ENSG00000289513, MIR6815, TOP3B, GAS2L1, RASL10A, OSBP2, LIMK2, PATZ1, ENSG00000213888, RFPL2, LARGE1, APOL3, H1-0, PACSIN2, MIR1249, ATXN10, MAPK8IP2, CNTN4, ENSG00000288831, CRBN, LRRN1,
BHLHE40-AS1, ARL8B, OXTR, PRRT3-AS1, SYN2, TIMP4, ANKRD28, AC090945.1, PLCL2, TBC1D5, LOC105376975, KAT2B, ABHD5, AC006058.3, LARS2, CRIPTO, KIF9, KLHL18, COL7A1, UQCRC1, INKA1, RBM5, GNAI2, GRM2, ABHD14B,
ACY1, IL17RD, FAM107A, PDZRN3, ENSG00000278934, ROBO2, CGGBP1, ZNF654, LOC128031834, C3orf38, ABCF2P1, ENSG00000244653, ENSG00000244153, FILIP1L, ALCAM, NECTIN3, ENSG00000242242, ZDHHC23, AC128687.2, PARLP1, SLC12A8, ZNF148, ENSG00000289324, CHST13, GATA2,
AMOTL2, EPHB1, SOX14, HLTF, HLTF-AS1, LOC101928105, MED12L, ENSG00000239941, PLCH1, TIPARP, LINC00886, RSRC1, KPNA4, KRT8P12, MECOM, SKIL, FXR1, PARL, RPSAP31, ENSG00000283765, EIF4G1, ST6GAL1, SST, CCDC50, BDH1,
FYTTD1, RUBCN, CPLX1, FAM53A, TACC3, TMEM129, ASPNAT, AL121750.1, ENSG00000258507, PROM1, LCORL, CCDC149, RBPJ, PGCKA1, NSUN7, ENSG00000287182, BEND4, CHIC2, ENSG00000287534, KIT, REST, EPHA5, EPHA5-AS1, NPFFR2, RASGEF1B,
PLAC8, WDFY3, WDFY3-AS2, AFF1, GPRIN3, AC105445.1, PDLIM5, GSTCD, INTS12, ENSG00000250103, ENSG00000289096, ENSG00000249519, METTL14, METTL14-DT, USP53, ENSG00000178636, ENSG00000251526, ANKRD50, ENSG00000289243, JADE1, AC108052.1, ENSG00000250341, NOCT, USP38, USP38-DT,
GAB1, NR3C2, ENSG00000287292, ENSG00000251455, ENSG00000250398, GUCY1A1, SAP30, SAP30-DT, GLRA3, AGA-DT, AC019193.3, ING2, ING2-DT, AC084871.1, CFAP90, OTULINL, ENSG00000286970, TTC23L, TTC23L-AS1, PRKAA1, ENSG00000288911, TMEM267, AC114956.3, SNX18, PLK2,
NDUFB4P2, TNPO1, FCHO2, ENSG00000272081, HEXB, ENC1, EDIL3, EDIL3-DT, MIR9-2, ADGRV1, SLCO4C1, MACIR, TSLP, ENSG00000250728, REEP5, FEM1C, ALDH7A1, LMNB1, LMNB1-DT, MARCHF3, FBN2, RAPGEF6, VDAC1, AC008608.2, XTBD1,
PURA, LOC124900193, ENSG00000283155, PCDHAC1, SPRY4, LINC01844, FGF1, ARHGAP26, ENSG00000285605, STK32A, ENSG00000250343, MIR145, ADAM19, CLINT1, ADRA1B, KCNIP1, RANBP17, STK10, ENSG00000270839, N4BP3, CANX, ENSG00000289842, RIPK1, ENSG00000272277, AL355336.1,
TFAP2A, EDN1, RANBP9, ENSG00000285639, FAM8A1, ENSG00000286885, ID4, LNC-LBCS, E2F3, ENSG00000289981, LOC105374971, NRSN1, RIPOR2, LOC105374981, SCGN, ENSG00000290217, LINC02980, PGBD1, TCP11, MRPL2, KLC4, SRF, XPO5, POLH, EXOSC8P1,
SCIRT, HSP90AB1, ENSG00000164393, SACK1B, RAB23, SMAP1, LOC105377862, PGM3, RWDD2A, SNX14, RRAGD, EPHA7, KLHL32, USP45, ASCC3, ENSG00000260000, GRIK2, OSTM1-AS1, RWDD1, ENSG00000289304, FAM184A, SMPDL3A, TRDN, HINT3, CCN2,
LINC01013, MAP7, MAP7-AS1, IFNGR1, LOC102723690, HIVEP2, ENSG00000232618, PHACTR2, UTRN, GRM1, SAMD5, MTHFD1L, AKAP12, SNX9, EZR, EZR-AS1, LOC112267969, AL606970.1, ENSG00000224079, EIF2AK1, USP42, GLCCI1, ARL4A, ENSG00000271253, IGF2BP3,
SNX10-AS1, HOXA2, JAZF1, ENSG00000234336, MTURN, BMPER, HERPUD2, HERPUD2-AS1, AC083864.1, ANLN, MATCAP2, ENSG00000290065, DBNL, ENSG00000288746, H2AZ2, AC211433.2, POR, MIR4651, MAGI2, SEMA3C, CACNA2D1, SEMA3E, ELAPOR2, LINC02932, AKAP9,
TRIP6, MIR6875, ACHE, ENSG00000228393, ENSG00000226965, FOXP2, MDFIC, CAV1, TSPAN12, GCC1, LRRC4, LOC105375501, ENSG00000290319, STMP1, UBN2, CASP2, ENSG00000231840, AC073314.1, ZNF746, ZNF767P, ZNF775-AS1, SMARCD3, EN2, EN2-DT, CNPY1,
AC008060.2, RNF32, RNF32-DT, LMBR1, ENSG00000288985, ANGPT2, CLDN23, PRSS51, TRMT9B, ZDHHC2, FGF17, FHIP2B, NKX2-6, AC012574.1, DPYSL2, BUD31P1, LINC01605, EIF4EBP1, AC104393.1, ENSG00000271938, ENSG00000289603, RNF170, HOOK3, MIR4469, ENSG00000286878,
TCEA1, GGH, C8orf34, STAU2-AS1, HEY1, LINC01607, TPD52, LOC105375924, PSKH2, C8orf88, MIR4661, RUNX1T1, ESRP1, NDUFAF6, TP53INP1, STK3, ANKRD46, KLF10, LOC101927245, AZIN1, ENSG00000253320, ENSG00000289653, SLC25A32, DCAF13, LRP12,
PKHD1L1, EBAG9, EBAG9UORF, KCNV1, LOC124902005, ATAD2, MYC, CASC11, PVT1, KCNQ3, DGAT1, VPS28, KIFC2, TMEM276-ZFTRAF1, TMEM276, ZNF34, ZNF517, AK3, AL353151.2, RCL1, RIC1, INCR1, LINC01235, ENSG00000288556, CER1,
TTC39B, BNC2-AS1, PIGO, PIGO-AS1, GNE, ZBTB5, FRMPD1, DCAF10, CEMIP2, C9orf40, ENSG00000203321, AL354897.1, CTSL, SPIN1, LOC124902204, GADD45G, ROR2, HABP4, CORO2A, LOC124902232, FSD1L, LPAR1, GNG10, PTBP3, HSDL2,
RN7SKP125, MIR181A2HG, ENSG00000279137, RALGPS1, TOR2A, CERCAM, SPTAN1, LOC101929270, IER5L, LINC01503, LOC124900275, TTF1, GBGT1, ENSG00000285245, ADAMTSL2, LINC02247, UAP1L1, SSNA1, ANAPC2, RNF224, MRPL41, ARRDC1, ENSG00000283411, MIR4770, CNKSR2,
LOC124905258, ENSG00000289122, SUV39H1, DLG3, DLG3-AS1, ZMAT1, UBE2A, BCORL1
